# postnatal microcephaly

Organism: Homo sapiens
Source: Harmonizome dataset HPO Gene-Disease Associations
Set type: phenotype
Association: gene-phenotype associations by mapping disease genes to disease phenotypes
Measurement: association by data aggregation

Microcephaly (HP:0000252) with onset in the postnatal period, that is, the head circumference is in the normal range at birth but falls behind normal values later in development. (Human Phenotype Ontology, HP_0005484)

Genes (28):
ACTG1 CDKL5 CHMP1A COQ9 DHFR DOLK DPM1 DPM2 EIF2B1 EIF2B2 EIF2B3 EIF2B4 EIF2B5 HSPD1 JAM3 MECP2 PAFAH1B1 PIGA PPT1 PSAT1 RAB18 RAB3GAP2 SCN1A SLC2A1 TBC1D20
TMEM165 TRAPPC9 UBE3A

Link: http://compbio.charite.de/hpoweb/showterm?id=HP:0005484
